Organism: Homo sapiens
Source: DoRothEA
Confidence scale: A (highest, curated) to E (lowest, predicted from motifs or co-expression)

Confidence A, negative mode of regulation (3):
HBG1 IL4 VCAM1

Confidence A, positive mode of regulation (31):
- TXNRD1 (thioredoxin reductase 1)
- TSC22D3 (TSC22 domain family member 3)
- GADD45A (growth arrest and DNA damage inducible alpha)
- VWF (von Willebrand factor)
- TFAP2A (transcription factor AP-2 alpha)
- IL2 (interleukin 2)
- ST6GAL1 (ST6 beta-galactoside alpha-2,6-sialyltransferase 1)
- GNRH1 (gonadotropin releasing hormone 1)
- CDX2 (caudal type homeobox 2)
- POU2AF1 (POU class 2 homeobox associating factor 1)
- SNAPC1 (small nuclear RNA activating complex polypeptide 1)
- IL3 (interleukin 3)
- H2BC21 (H2B clustered histone 21)
- TRA (T cell receptor alpha locus)
- HPGDS (hematopoietic prostaglandin D synthase)
- GCM1 (GCM transcription factor 1)
- SPI1 (Spi-1 proto-oncogene)
- CCND1 (cyclin D1)
- SPP1 (secreted phosphoprotein 1)
- MYC (MYC proto-oncogene, bHLH transcription factor)
- RPTOR (regulatory associated protein of MTOR complex 1)
- BDKRB1 (bradykinin receptor B1)
- MS4A2 (membrane spanning 4-domains A2)
- CXCR5 (C-X-C motif chemokine receptor 5)
- RRM2B (ribonucleotide reductase regulatory TP53 inducible subunit M2B)
- HLA-DRA (major histocompatibility complex, class II, DR alpha)
- UGT2B7 (UDP glucuronosyltransferase family 2 member B7)
- PLAU (plasminogen activator, urokinase)
- LCT (lactase)
- PTGIR (prostaglandin I2 receptor)
- IL5 (interleukin 5)

Transcription factor: POU2F1 (POU class 2 homeobox 1)
